Gene set: acetyltransferases
Species: Homo sapiens
Database: Harmonizome dataset GeneRIF Biological Term Annotations
Set type: biological term
Association: gene-biological term associations from literature-supported statements describing functions of genes
Measurement: association by literature curation

Genes (26):
- ACAT2 (acetyl-CoA acetyltransferase 2)
- APP (amyloid beta precursor protein)
- ATAT1 (alpha tubulin acetyltransferase 1)
- BACE1 (beta-secretase 1)
- BRCA1 (BRCA1 DNA repair associated)
- BRD1 (bromodomain containing 1)
- CREBBP (CREB binding lysine acetyltransferase)
- CTBP1 (C-terminal binding protein 1)
- DLAT (dihydrolipoamide S-acetyltransferase)
- EP300 (EP300 lysine acetyltransferase)
- HDAC1 (histone deacetylase 1)
- KAT5 (lysine acetyltransferase 5)
- KAT6A (lysine acetyltransferase 6A)
- KAT6B (lysine acetyltransferase 6B)
- MCL1 (MCL1 apoptosis regulator, BCL2 family member)
- MDM2 (MDM2 proto-oncogene)
- MIR192 (microRNA 192)
- NAA10 (N-alpha-acetyltransferase 10, NatA catalytic subunit)
- NAA15 (N-alpha-acetyltransferase 15, NatA auxiliary subunit)
- NAT8 (N-acetyltransferase 8 (putative))
- NAT8B (N-acetyltransferase 8B (putative, gene/pseudogene))
- RAD51 (RAD51 recombinase)
- TCF3 (transcription factor 3)
- TFF1 (trefoil factor 1)
- TP53 (tumor protein p53)
- YY1 (YY1 transcription factor)
